GO term: myosin heavy chain binding
Species: Schizosaccharomyces pombe
Database: Gene Ontology annotations
Description: Binding to a heavy chain of a myosin complex.
Identifier: GO:0032036
Parent terms: is a myosin binding
Aspect: molecular function
Evidence codes: IBA biological aspect of ancestor

Genes annotated directly (1):
- rlc1 (myosin II regulatory light chain Rlc1): enables, IBA
